# Rubinstein-Taybi syndrome

Organism: Homo sapiens
Source: Enrichr library Jensen DISEASES
Set type: genes associated with a disease
Resource: http://diseases.jensenlab.org/

Genes (10):
STPG3, SAP18, CREBBP, CREB1, LRP4, CKAP2L, GAS1, VPS13B, SRCAP, ADCY9
